Organism: Homo sapiens
Source: Gene Ontology annotations
Aspect: biological process
Evidence codes: IDA direct assay; IMP mutant phenotype

Genes annotated directly (5):
- ZFPM1 (zinc finger protein, FOG family member 1): involved in, IDA PMID:21646796
- FOXP3 (forkhead box P3): involved in, IDA PMID:15466453
- LEF1 (lymphoid enhancer binding factor 1): involved in, IDA PMID:18445004
- MIR320A (microRNA 320a): involved in, IDA (occurs in placental villous trophoblast; has input IL4) PMID:31432141
- DDIT3 (DNA damage inducible transcript 3): acts upstream of, IMP (occurs in T cell) PMID:24038088

GO term: negative regulation of interleukin-4 production
Any process that stops, prevents, or reduces the frequency, rate, or extent of interleukin-4 production.
Identifier: GO:0032713
Synonyms: down regulation of interleukin-4 production; down-regulation of interleukin-4 production; downregulation of interleukin-4 production; negative regulation of IL-4 production
Parent terms: is a negative regulation of cytokine production; is a regulation of interleukin-4 production
Regulates: negatively regulates interleukin-4 production
